Gene list: PMC6627005-mmc2.xlsx-BM FL Up 1 5-4930486L24RIK
Species: Homo sapiens
Database: Enrichr library Rummagene signatures
Study: PMC6627005
Set type: gene sets mined from supplementary tables of open-access papers
Resource: https://rummagene.com/

Labelled up (123):
EDA2R CEACAM1 PPT1 CCM2L APOC1 ARID5A UBLCP1 TLR7 GFOD1 PLAC8 C3 ICOSLG DIO2 PKD1L3 FCRL1 PSG4 PLEK ABHD15 TAPBP RNF150 CPEB2 GRAP2 HECA FAABTP PSG3
CLEC12A THEMIS2 KRCC1 ARID3A FGL2 NCAM1 LPAR4 HDAC4 GRIA3 ELANE MSR1 DNAH12 PDE1C RBFOX1 ZSWIM8 SLC7A8 FOXP2 ANXA1 NEDD9 ROPN1L ROBO3 CX3CL1 OLR1 TOX CEACAM6
RAB27B SELE NKG7 VSIG10L PRUNE2 DLG2 ITGAL CHL1 SNAP47 PCGF1 RUFY4 IL1R2 STIM2 CCL2 ALOX5 OPRM1 ITGB3 ITPRID2 POU2AF1 PSG7 CEACAM5 MUS81 MAML3 PARM1 PRKCA
LGALS3 HPGD TUBA8 TLR8 TRIM7 CD53 PSG8 PSG9 PILRB TESPA1 HAVCR2 CITED2 AOAH ARAP2 FAR2 KCNJ5 S100A8 CLEC4E FFAR2 CEACAM7 ATP8B4 PSG6 ART4 IGF1 IRAG1
DXO TIFAB LPCAT2 CRISP3 GCSAM MCUR1 DHRS7 GPR15 CITED4 HVCN1 SRGAP2 UNC93B1 CCRL2 CDKN1A TNNT1 FCRL2 PSG1 MYO1F DTX4 ZCWPW1 CFP CCNG1 GFRA2
